Organism: Caenorhabditis elegans
Source: WormBase anatomy annotations

Genes expressed here (3):
- fozi-1 (Formin-homology and zinc finger domains protein 1): WBPaper00028855
- hlh-8 (Twist-related protein): WBPaper00003174
- mls-2 (Homeobox protein mls-2): WBPaper00026712

Structure: M.vra
post-embryonic cell of pedigree M.vra
Identifier: WBbt:0007192
Parent terms: is a post-embryonic cell
